Organism: Xenopus tropicalis
Source: Alliance of Genome Resources disease annotations
Evidence codes: IEA electronic annotation

Associated genes (1):
- tgfbr1 (transforming growth factor beta receptor I): implicated via orthology, IEA based on TGFBR1 (Hsa)

Disease: Ferguson-Smith tumor
Identifier: DOID:5585
Synonyms: epithelioma, self-healing squamous, 1; ESS1; familial keratoacanthoma; Ferguson-Smith type epithelioma; MSSE; multiple self-healing epithelioma of Ferguson-Smith
Parent terms: is a keratoacanthoma
